Organism: Mus musculus
Source: CellMarker 2.0
Tissue: Epithelium
Condition: normal

Marker genes (1):
- Lhx6 (LIM homeobox protein 6): experiment (PMID 33412093)

Cell type: Interneuron, Epithelium
Cell Ontology: CL:0000099
Papers: Single-Cell Sequencing of Brain Cell Transcriptomes and Epigenomes. Neuron 2021 (PMID 33412093)
